# Vater/Vacterl Association

Organism: Homo sapiens
Source: Harmonizome dataset DisGeNET Gene-Disease Associations
Set type: disease
Association: gene-disease associations curated from genetic association studies
Measurement: genetic association by data aggregation from genome-wide association and other genetic association studies

Genes (8):
FGF8, FOXF1, GPR35, HOXD13, PTF1A, TEF, TRAP1, ZIC3

Link: https://www.disgenet.org/browser/0/1/0/C4225671
